U1 snRNA 3'-end processing
Candida albicans SC5314, Gene Ontology annotations

Any process involved in forming the mature 3' end of a U1 snRNA molecule.

Identifier: GO:0034473
Synonyms: U1 snRNA 3' end processing
Parent terms: is a snRNA 3'-end processing
Aspect: biological process
Evidence codes: IBA biological aspect of ancestor; ISO sequence orthology

Genes annotated directly (4):
- CAALFM_C106540CA (exosome non-catalytic core subunit): involved in, IBA
- CDL1 (Cdl1p): acts upstream of or within, ISO PMID:19745116
- RRP42 (exosome non-catalytic core subunit): involved in, IBA
- CAALFM_C209160WA (exosome non-catalytic core subunit): involved in, IBA
